Disease: episodic kinesigenic dyskinesia 1
Species: Mus musculus
Database: Rat Genome Database disease ontology annotations
Description: A dystonia characterized by recurrent brief involuntary hyperkinesias triggered by sudden movements that has material basis in autosomal dominant inheritance of heterozygous mutation in the proline-rich transmembrane protein 2 gene (PRRT2) on chromosome 16p11.
Identifier: DOID:0090053
Synonyms: dystonia 10; DYT10; EKD1; Familial Paroxysmal Dystonia; Familial Paroxysmal Kinesigenic Dyskinesia; Paroxysmal kinesigenic choreoathetosis
Parent terms: is a autosomal dominant disease; is a Episodic Kinesigenic Dyskinesia
Evidence codes: IAGP association of genotype and phenotype; ISO sequence orthology

Genes annotated directly (1):
- Prrt2 (proline-rich transmembrane protein 2): IAGP from MouseDO; ISO from OMIM; ISO from ClinVar PMID:19914906; 1 more
